establishment of mitotic spindle orientation
Xenopus laevis, Gene Ontology annotations

A cell cycle process that sets the alignment of mitotic spindle relative to other cellular structures.

Identifier: GO:0000132
Synonyms: establishment of spindle orientation involved in mitotic cell cycle; mitotic spindle orientation; orienting of mitotic spindle
Parent terms: is a establishment of mitotic spindle localization; is a establishment of spindle orientation
Aspect: biological process
Evidence codes: IEA electronic annotation; ISS sequence or structural similarity

Genes annotated directly (5):
- spdl1.L (spindle apparatus coiled-coil protein 1 L homeolog): acts upstream of or within, ISS
- pafah1b1.S (platelet activating factor acetylhydrolase 1b regulatory subunit 1 S homeolog): acts upstream of or within, IEA
- spdl1.S (spindle apparatus coiled-coil protein 1 S homeolog): acts upstream of or within, ISS
- pafah1b1.L (platelet activating factor acetylhydrolase 1b regulatory subunit 1 L homeolog): acts upstream of or within, IEA
- dctn1.L (dynactin subunit 1 L homeolog): acts upstream of or within, ISS
